Organism: Rattus norvegicus
Source: Gene Ontology annotations
Aspect: biological process
Evidence codes: IEA electronic annotation; IMP mutant phenotype; ISO sequence orthology; ISS sequence or structural similarity

Genes annotated directly (14):
- Cntnap2 (contactin associated protein 2): involved in, ISO
- Sult4a1 (sulfotransferase family 4A, member 1): involved in, IMP PMID:32801157
- Atg7 (autophagy related 7): involved in, IMP PMID:32554807
- Tpbg (trophoblast glycoprotein): acts upstream of or within, ISO
- Ptn (pleiotrophin): involved in, ISS; ISO
- Igf2bp1 (insulin-like growth factor 2 mRNA binding protein 1): involved in, IMP PMID:21471362
- Phactr1 (phosphatase and actin regulator 1): involved in, ISS; ISO
- Zfp365 (zinc finger protein 365): involved in, ISS; IEA; ISO
- Afdn (afadin, adherens junction formation factor): involved in, IMP PMID:22948147
- Cc2d1a (coiled-coil and C2 domain containing 1A): acts upstream of or within, ISO
- Grip1 (glutamate receptor interacting protein 1): involved in, IMP PMID:15965473
- Chrna7 (cholinergic receptor nicotinic alpha 7 subunit): involved in, ISO
- Atg16l1 (autophagy related 16-like 1): involved in, IMP PMID:32554807
- Dock4 (dedicator of cytokinesis 4): involved in, IMP PMID:23720743

Further genes annotated to more specific terms (3):
- Nrp1 (neuropilin 1)
- Sema3a (semaphorin 3A)
- Taok2 (TAO kinase 2)

GO term: dendrite arborization
The process in which the anatomical structures of a dendritic tree are generated and organized into dendritic branches.
Identifier: GO:0140059
Parent terms: is a dendrite morphogenesis; is a neuron projection arborization
Child terms with annotated genes: basal dendrite arborization (3); apical dendrite arborization (1)
